# CD4 naive, bone marrow

Organism: Homo sapiens
Source: Human Reference Atlas ASCT+B tables
Organ: bone marrow

Gene markers (8):
CD3D, IL7R, TRAC, AQP3, TRAT1, TRBC1, LTB, CD40LG

Protein markers (5):
- CCR7+
- CD3+
- CD4+
- CD45RA-
- CD8-

Located in: Bone marrow
